Organism: Homo sapiens
Source: ChEA3, ARCHS4 co-expression library
Content: the 300 genes whose expression follows the factor's most closely across public RNA-seq samples

Co-expressed genes (300):
NFKB2, LAPTM5, RELB, CYTH1, CSRNP1, ARHGAP45, LCP2, TNFRSF1B, RASSF5, HLA-A, RNASET2, PIM3, HCLS1, HLA-E, CD83, CD53, MYO1G, CORO7, TAP1, PTPN6, LIMD2, CYBA, RHOG, RASAL3, GPSM3,
TRAF1, CD7, FMNL1, RIN3, ARHGAP4, IL10RA, BCL3, ZFP36, ARHGEF1, JUNB, RNF166, SMAP2, SBNO2, ACAP1, IRF5, IRF9, CYTH4, SASH3, TNFRSF14, HLA-B, FMNL3, TRABD, LSP1, GMIP, GPR132,
CORO1A, TNIP1, TOM1, NFATC1, CCDC88B, ADGRE5, RAC2, SOCS3, PIK3R5, SIPA1, ARHGAP30, BTG1, TMC8, CYTIP, EHD1, BATF, INPP5D, STAT5A, TCIRG1, TNFAIP3, TMC6, CSK, TYROBP, AKNA, PIK3IP1,
DEF6, LGALS9, CD6, MOB3A, DPP7, IL4R, SHKBP1, IRF1, NINJ1, SUN2, STK10, FCGRT, IRF7, IL16, PNRC1, TYMP, TBC1D10C, PARVG, PER1, GRAMD1A, PPP1R18, ZAP70, THEMIS2, WAS, ITGB2,
LILRB4, UNC93B1, CD4, GBP2, STX11, B2M, PTPRCAP, IKZF1, APBB1IP, SLC11A1, P2RY8, ARRDC2, SELPLG, LILRB1, ARRB2, CD5, HAPLN3, NFKBIA, PIK3CD, PTK2B, CD86, MGAT1, HCK, ELL, CD28,
PILRA, RASA3, LCP1, WIPF1, PSD4, CD37, MYO9B, CD247, PBXIP1, ZC3H12A, RHBDF2, PARP10, AP5B1, MAN2B1, CXCL16, ADAM8, NRROS, CRTC2, PLEKHO1, SH3TC1, C5AR1, CARD11, KLF2, S1PR4, ITGAX,
CD74, LITAF, METRNL, PLCB2, FGD3, TGFB1, EFHD2, PLEKHO2, RHOH, RGS19, SPI1, STAT6, OGFR, LILRB2, FERMT3, MX2, ICAM3, GRK2, IFI35, NOP53, SAMSN1, NR1H2, PLK3, EMP3, DENND1C,
DOCK2, SOCS1, HLA-DRB1, IPCEF1, HLA-C, OSCAR, CCL3, MAP2K3, PSTPIP1, RNF149, VAV1, CD48, FNBP1, PIM2, GSDMD, UBA7, IL2RB, C1QC, IL21R, GIMAP1-GIMAP5, UBALD2, FPR1, PCED1B, IL6R, LAT2,
PML, TICAM1, CNPY3, MYO1F, PFKFB3, YWHAE, HLA-H, NLRC5, KDM6B, NCF1C, RAPGEF1, TLR2, RNF19B, TFEB, CEBPB, NFKBIE, ARAP1, SARAF, EML3, S1PR1, CCR1, PPP1R15A, SIGLEC9, SLAMF1, TYK2,
SLAMF7, RPS6KA1, PGGHG, CD14, TWF2, RELT, FCER1G, PLEK, PPP1R16B, RARA, C3AR1, ATG2A, DUSP8P5, KLF6, APOL3, LILRB3, LRCH4, RASGRP2, LPXN, C1QA, PSMB10, PLAUR, PIM1, CD3E, DUSP2,
SLC15A3, TRADD, FCGR1A, RCSD1, ALOX5, SPOCK2, GPR183, DOCK8, SH3BP1, TBXAS1, NCF4, TAGAP, R3HDM4, ISG20, ICAM1, ARHGAP27, RAB43, ELF4, LYN, HLX, EVI2B, MFNG, DOK3, IER2, FCMR,
GRAP, MAP4K1, RILPL2, STK40, MVP, GADD45B, MAP3K11, AKAP17A, TNF, FGR, ARHGAP25, NFKBID, KLHL6, CARMIL2, PRKD2, CH25H, FXYD5, CAPZB, MICAL1, ABTB1, PPM1M, ITGAL, CSF1R, PTAFR, SELL

Transcription factor: ARID5A (AT-rich interaction domain 5A)
